Organism: Mus musculus
Source: Alliance of Genome Resources curated wild-type expression
Aspect: anatomical structure

Genes expressed here (19):
- Dact1 (dishevelled-binding antagonist of beta-catenin 1): (TS28, knock-in reporter) PMID:24681206
- Dab2ip (disabled 2 interacting protein): (TS28, immunohistochemistry) PMID:19033661
- Carmn (cardiac mesoderm enhancer-associated non-coding RNA): (TS28, RNA in situ) PMID:34694145
- Fn1 (fibronectin 1): (TS28, immunohistochemistry) PMID:7526952
- Pkd1 (polycystin 1, transient receptor potential channel interacting): (TS28, knock-in reporter) PMID:11593033
- Lclat1 (lysocardiolipin acyltransferase 1): (TS28, RNA in situ) PMID:20503378
- Myh11: (TS28, knock-in reporter) PMID:33356387
- Myocd (myocardin): (TS28, RNA in situ) PMID:12397177
- Acta2: (TS28, immunohistochemistry) PMID:34694145; (TS28, immunohistochemistry) PMID:21948713
- Tnnt3 (troponin T3, skeletal, fast): (TS28, knock-in reporter) PMID:23775847
- Abhd2 (abhydrolase domain containing 2): (TS28, knock-in reporter) PMID:15721306
- Lmod1: (TS28, immunohistochemistry) PMID:22157009
- Scpep1 (serine carboxypeptidase 1): (TS28, immunohistochemistry) PMID:16461364
- Synpo2l (synaptopodin 2-like): (TS28, immunohistochemistry) PMID:21948713
- Itga4 (integrin alpha 4): (TS28, immunohistochemistry) PMID:7526952
- Tmod1 (tropomodulin 1): (TS28, knock-in reporter) PMID:25721257
- Sfrp1 (secreted frizzled-related protein 1): (TS28, RNA in situ) PMID:10640709
- Sco1 (SCO1 cytochrome c oxidase assembly protein): (TS28, immunohistochemistry) PMID:20864674
- Rras2 (RAS oncogene related 2): (TS28, knock-in reporter) PMID:22535521

Structure: aorta smooth muscle
Identifier: EMAPA:35135
Parent terms: is a arterial system smooth muscle; part of aorta
